# TG(24:0/16:0/20:3n6)

Organism: Homo sapiens
Source: Harmonizome dataset HMDB Metabolites of Enzymes
Set type: metabolite
Association: protein-metabolite associations by manual literature curation
Measurement: association by literature curation

Genes (34):
APOA1, APOA4, APOA5, APOB, APOC3, APOE, CD36, CEL, CES1, CETP, CPT1A, CPT1B, CPT2, DGAT1, DGAT2, LIPA, LIPC, LIPE, LIPF, LIPG, LPL, MGLL, MOGAT1, MOGAT2, MOGAT3,
MTTP, P4HB, PLB1, PNLIP, PNLIPRP1, PNLIPRP2, PNPLA3, PNPLA4, SLC27A1

Link: http://www.hmdb.ca/metabolites/HMDB47065
